GO term: prenyl-FMNH2 binding
Species: Escherichia coli K-12
Database: Gene Ontology annotations
Description: Binding to prenyl-FMNH2, a flavin mononucleotide obtained by prenylation of the N-10 position of FMNH2 followed by cyclisation. An essential cofactor for the decarboxylase enzymes UbiD and Fdc1.
Identifier: GO:0120233
Synonyms: prenylated FMNH2 binding
Parent terms: is a ribonucleotide binding; is a anion binding
Aspect: molecular function
Evidence codes: IDA direct assay

Genes annotated directly (1):
- ubiD (3-octaprenyl-4-hydroxybenzoate decarboxylase): enables, IDA PMID:28057757
